FAM90A5 (Homo sapiens): relations recorded in curated interaction databases

FAM90A5 interacts with FAM90A1 (IntAct/BioGRID) [PMID 26186194, 28514442, 33961781].